# mitochondrial membrane organization

Organism: Aspergillus nidulans FGSC A4
Source: Gene Ontology annotations
Aspect: biological process
Evidence codes: IEA electronic annotation

A process that is carried out at the cellular level which results in the assembly, arrangement of constituent parts, or disassembly of a mitochondrial membrane, either of the lipid bilayer surrounding a mitochondrion.

Genes annotated directly (2):
- ANIA_01093 (dynamin-related GTPase MGM1): involved in, IEA
- sar1 (Arf family GTPase sarA): involved in, IEA

Further genes annotated to more specific terms (35):
aim24, tim10, tom40, ANIA_03131, ANIA_08229, ANIA_11136, ANIA_10453, ANIA_08793, she9, ANIA_06375, ANIA_06397, ANIA_10828, ANIA_04508, ANIA_02991, ANIA_04633, ANIA_08248, ANIA_05724, sam50, ANIA_03375, mdmB, ANIA_03803, ANIA_00657, ANIA_06897, ANIA_01105, ANIA_00559,
tom70, ANIA_07549, mmm1, tim13, ANIA_08059, ANIA_01347, ANIA_08179, phb1, mdm12, mic60

Identifier: GO:0007006
Synonyms: mitochondrial membrane organisation
Parent terms: is a mitochondrion organization; is a membrane organization
Child terms with annotated genes: inner mitochondrial membrane organization (22); outer mitochondrial membrane organization (16); protein insertion into mitochondrial membrane (18)
